Organism: Homo sapiens
Source: DisGeNET, all sources
Class: Disease or Syndrome

Score 0.3 or more (12):
CACNA1F GNAT1 GNB3 GRM6 TRPM1 PDE6B RHO SAG SLC24A1 NYX LRIT3 GPR179

Disease: NIGHT BLINDNESS, CONGENITAL STATIONARY, TYPE 2B (disorder)
UMLS: C1864877
